# POU4F2 (POU class 4 homeobox 2)

Organism: Homo sapiens
Source: ChEA3 tissue library, urinary
Content: genes co-expressed with the factor in samples of this tissue

Co-expressed genes (300):
NR2E1, OR7E162P, LY6G6E, AC009506.2, RP4-592A1.2, RP11-157L3.11, RP11-341D18.6, CTD-2544L4.1, RP1-130L23.1, RP11-638O6.1, GPX6, SCB-64M4.1, CYCSP52, SSX7, RP11-548K12.1, NMNAT1P1, DRC5, CHRNA2, HSPD1P5, PPP1R12BP1, CTD-2269E23.2, ERC2, SSX5, MRM3P2, HOXB13,
YWHAEP5, FAM180B, RP5-837I24.1, CDC42P6, RP4-682C21.2, RP11-359B20.1, HNRNPA3P15, HNRNPA3P16, RPL23AP35, SERBP1P3, AC016712.2, AC012066.1, RP11-472B18.1, ASS1P7, CTD-2347I17.1, RPS4XP20, RP11-54O7.10, TUBB1P1, RP11-548H18.2, PAQR9, SNRPCP8, OR7A17, RPL4P4, FAM133DP, CH17-232I21.1,
SMIM21, PFN1P1, HPCA, GS1-388B5.1, RP11-350E12.5, RP11-6F2.3, C10orf53, THAP12P9, KRT26, AC002056.3, HNRNPA3P2, RP11-795H16.2, POLR2MP1, SEC63P1, CTD-2033D24.2, RP11-106D4.3, CTD-2620I22.2, SUB1P1, NECAP1P1, CTC-235G5.2, CACNG2, HNRNPA3P1, RAB6D, KASH5, PLA2G7,
RP4-724P12.1, EEF1A1P29, ANKRD13C, RP11-407P2.1, RIOK3P1, ABCD1P5, SRRM4, RP11-12A20.7, RP11-392C20.1, PA2G4P2, RP11-119H12.1, PTMAP8, VTA1P2, COX20P2, RP11-70F11.2, RPL30P2, RP11-168J18.6, PROS2P, AL138479.3, GRK6P1, RP11-548K12.2, HSP90AA5P, RP3-393P12.1, RP11-386M24.4, RP5-934G17.6,
RPS8P6, NACA3P, EEF1A1P12, BEND5, AC009263.2, ACTR3P3, RP11-457K10.2, CTD-2643K12.1, AHCYP5, ANP32BP3, RP11-241F15.9, RP11-344P13.3, TUBB8, EIF5P1, SPATA2P1, RPL7P11, RP11-676M6.1, HLA-F, RPL7AP38, SULT1D1P, EEF1A1P16, TUBB4BP7, ABHD17AP4, RPL24P4, HNRNPA3P6,
CTC-273B12.7, VDAC1P10, RP6-218J18.2, XXBAC-B444P24.10, BRAFP1, NOTCH2P1, GAPDHP41, RP5-836E8.1, GAPDHP51, FOXN3P1, TREML2, RP11-347H15.2, FAM216B, RP11-413E6.11, CTB-1I21.2, EEF1B2P2, RP11-411B10.5, RPS7P4, RP11-214N15.5, EEF1A1P27, RPL7P57, GRID1, ALDH7A1P3, CLUHP6, UBE2D3P2,
RP11-129H15.4, AC087499.5, HSPD1P1, SSX2B, RP11-585F1.8, C10orf71, SUCLG2P2, RP11-110J1.2, RP11-697N18.1, EEF1A1P7, PRKAR1AP1, RP11-746M1.8, SLITRK3, RPL7L1P12, RPS19P1, PPP2R2DP1, CTD-2179L22.1, RP11-76H14.5, GLDCP1, ELL2P1, CTD-2102P23.1, FTH1P2, USP8P1, MEIOSIN, CTAGE1,
RPL23AP66, CYLC2, RP11-471G13.2, RPL4P3, CTB-52I2.4, RP11-482L11.1, RPL5P8, PSMC1P10, SAR1AP1, OLA1P1, RP11-549B18.3, SC22CB-1E7.1, BIN2P1, HSPD1P8, RP11-673E1.3, RP11-386I14.2, SSX13P, LIPJ, CTD-2122P11.1, HSPD1P2, RP11-334L9.1, AC004920.2, GAPDHP63, VDAC1P11, HSP90AB6P,
GAPDHP65, RP11-313E4.1, RP11-367O10.1, RP11-967K21.2, AC000077.2, CTC-281F24.2, RPSAP31, EIF4BP7, RP11-543E8.2, C1DP2, RP11-93O17.1, RP11-92C4.4, AC104076.2, AIMP1P1, COPS5P1, RP3-510O8.3, CTC-308K20.4, AC138517.6, AL596220.1, VWA8P1, RP11-343B5.1, CUL3, AC099535.4, ST13P18, RP13-75G22.1,
CTD-2533K21.1, AC009413.2, NTRK1, PDIA3P1, SSX2, RP11-59O2.1, RP11-369G6.2, RP11-512F24.1, CTAGE12P, RPL35P8, RP11-267N12.2, RP11-492I2.1, HNRNPH1P2, RP3-426I6.2, RP11-265B8.5, RP11-434I12.5, RP11-543B16.2, AC006116.22, AHCYP7, FAM120C, RPSAP28, RP11-356M20.1, TTC4P1, AC011242.5, RP11-322A17.1,
WDR82P2, TCP1P1, RCVRN, SBF1P1, BNIP3P1, HSP90AB7P, NDUFAF4P1, RBM8B, GAPDHP44, AP000568.2, HSP90AB3P, RPSAP23, ASS1P5, ARHGAP42P2, NUS1P1, RP11-759L5.2, ANP32AP1, RP11-368M16.6, YWHABP1, RP11-438O11.1, SSX1, PABPC1P10, RP11-603K19.1, RP11-956A19.1, CR1L,
EEF1A1P17, GOT2P2, HNRNPH1P3, CTC-756D1.1, BTF3L4P3, RHOT1P3, CDK7P1, PGK1P2, IMMTP1, RP11-574M7.2, RP11-615I2.3, HMGB3P6, RP11-267D19.2, RP11-440K22.1, AC007899.3, UBBP4, RPS4XP21, VEZF1P1, RPL36AP6, RP5-1158E12.2, AC006028.11, F13B, CACNG3, RP11-388B24.4, RP11-480I12.2
